# metabolic process

Organism: Candida albicans SC5314
Source: Gene Ontology annotations
Aspect: biological process
Further genes annotated only to more specific terms: 2681
Evidence codes: IEA electronic annotation; IMP mutant phenotype

A cellular process consisting of the biochemical pathways by which a living organism transforms chemical substances. This includes including anabolism (biosynthetic process) and catabolism (catabolic process). Metabolic processes includes the transformation of small molecules, as well  macromolecular processes such as DNA repair and replication, protein synthesis and degradation.

Genes annotated directly (1):
- GDH2 (glutamate dehydrogenase (NAD(+))): acts upstream of or within, IMP PMID:38178569

Genes annotated directly: acts upstream of or within, IEA (7):
- CAALFM_C203700WA (amidase)
- CPA2 (carbamoyl-phosphate synthase (glutamine-hydrolyzing))
- DCG1 (Dcg1p)
- GLN1 (glutamate--ammonia ligase)
- GLT1 (glutamate synthase (NADH))
- NIT2 (putative hydrolase)
- NIT3 (putative hydrolase)

Identifier: GO:0008152
Synonyms: metabolism
Parent terms: is a cellular process
Child terms with annotated genes: allantoin metabolic process (4); aldehyde metabolic process (20); generation of precursor metabolites and energy (153); translational initiation (38); peptide metabolic process (5); modified amino acid metabolic process (41); sulfur compound metabolic process (89); phosphorus metabolic process (301); phosphate-containing compound metabolic process (140); xenobiotic metabolic process (4); catabolic process (536); biosynthetic process (1586); deoxyribonucleotide metabolic process (3); amine metabolic process (17); alkaloid metabolic process (1); phenol-containing compound metabolic process (5); secondary metabolic process (2); methylation (40); tetrapyrrole metabolic process (13); ketone metabolic process (14); indole-containing compound metabolic process (12); pigment metabolic process (13); hormone metabolic process (1); benzene-containing compound metabolic process (5); pteridine-containing compound metabolic process (13); flavin-containing compound metabolic process (9); macromolecule metabolic process (1789); primary metabolic process (2362); small molecule metabolic process (534); imidazole-containing compound metabolic process (6); demethylation (1); nitrogen cycle metabolic process (3); purine-containing compound metabolic process (140); pyridine-containing compound metabolic process (54); pyrimidine-containing compound metabolic process (30); reactive oxygen species metabolic process (22); prenylation (4); metabolite repair (1); olefinic compound metabolic process (1); carbohydrate derivative metabolic process (259); lactone metabolic process (1); reactive nitrogen species metabolic process (5)
